# Mild Encephalitis/Encephalopathy with Reversible Myelin Vacuolization

Organism: Rattus norvegicus
Source: Rat Genome Database disease ontology annotations
Evidence codes: ISO sequence orthology

Genes annotated directly (1):
- Myrf (myelin regulatory factor): ISO from OMIM; ISO from ClinVar PMID:25741868

Identifier: DOID:9003497
Synonyms: MERS; mild encephalitis/encephalopathy with reversible splenial lesion; MMERV
Parent terms: is a brain disease
